Organism: Drosophila melanogaster
Source: miRecords validated targets

Validated targets (1):
- Khc-73 (Kinesin heavy chain 73): PMID 21145002

microRNA: dme-mir-311
